Organism: Homo sapiens
Source: Harmonizome dataset GeneSigDB Published Gene Signatures
Set type: PubMedID
Association: gene-PubMedID associations by PubMedID of publication reporting gene signature
Measurement: association by data aggregation

Genes (16):
ACACB CAMK1 CDK5R1 CDKN1A CDKN1C CSF2 G0S2 HDAC5 ID1 NFKB1 NREP PDCD6 PLAU POU2F2 SAA1 SERPINE1

Set: 17470200-Table3
Study: PMID:17470200
Link: http://genesigdb.org/genesigdb/signaturedetail.jsp?signatureId=17470200-Table3
